# AP2S1

Organism: Homo sapiens
Source: Enrichr library BioPlex 2017
Set type: proteins that physically interact with the named protein or belong to its complex
Resource: http://bioplex.hms.harvard.edu/

Genes (24):
- FCHO2 (FCH and mu domain containing endocytic adaptor 2)
- CCDC32 (coiled-coil domain containing 32)
- GPBP1L1 (GC-rich promoter binding protein 1 like 1)
- AP2A1 (adaptor related protein complex 2 subunit alpha 1)
- UBB (ubiquitin B)
- BMP2K (BMP2 inducible kinase)
- IKBIP (IKBKB interacting protein)
- AAK1 (AP2 associated kinase 1)
- EPS15L1 (epidermal growth factor receptor pathway substrate 15 like 1)
- RALBP1 (ralA binding protein 1)
- EPS15 (epidermal growth factor receptor pathway substrate 15)
- ITSN1 (intersectin 1)
- AP2B1 (adaptor related protein complex 2 subunit beta 1)
- AMPH (amphiphysin)
- ARFGAP1 (ARF GTPase activating protein 1)
- REPS1 (RALBP1 associated Eps domain containing 1)
- AP1B1 (adaptor related protein complex 1 subunit beta 1)
- STON2 (stonin 2)
- AAGAB (alpha and gamma adaptin binding protein)
- AP2M1 (adaptor related protein complex 2 subunit mu 1)
- NECAP2 (NECAP endocytosis associated 2)
- ITSN2 (intersectin 2)
- RUNDC3A (RUN domain containing 3A)
- AP2A2 (adaptor related protein complex 2 subunit alpha 2)
